# IMP biosynthetic process

Organism: Caenorhabditis elegans
Source: Gene Ontology annotations
Aspect: biological process
Evidence codes: IBA biological aspect of ancestor; IEA electronic annotation

The chemical reactions and pathways resulting in the formation of IMP, inosine monophosphate.

Genes annotated directly (1):
- ampd-1 (AMP deaminase): involved in, IBA; IEA

Further genes annotated to more specific terms (7):
- hprt-1 (Hypoxanthine phosphoribosyltransferase)
- adsl-1 (Adenylosuccinate lyase)
- paic-1 (Phosphoribosylaminoimidazole-succinocarboxamide synthase)
- ppat-1 (Amidophosphoribosyltransferase)
- F38B6.4 (Phosphoribosylglycinamide formyltransferase)
- atic-1 (Bifunctional purine biosynthesis protein ATIC;Phosphoribosylaminoimidazolecarboxamide formyltransferase)
- pfas-1 (putative phosphoribosylformylglycinamidine synthase)

Identifier: GO:0006188
Synonyms: IMP anabolism; IMP biosynthesis; IMP formation; IMP synthesis
Parent terms: is a purine ribonucleotide biosynthetic process; is a purine ribonucleoside monophosphate biosynthetic process; is a IMP metabolic process
Child terms with annotated genes: 'de novo' IMP biosynthetic process (6); IMP salvage (2)
